# phototransduction

Organism: Drosophila melanogaster
Source: Gene Ontology annotations
Aspect: biological process
Evidence codes: IBA biological aspect of ancestor; IDA direct assay; IEA electronic annotation; IGI genetic interaction; IMP mutant phenotype; IPI physical interaction; ISS sequence or structural similarity; NAS non-traceable author statement; TAS traceable author statement

The sequence of reactions within a cell required to convert absorbed photons into a molecular signal.

Genes annotated directly (42):
- cac (cacophony): involved in, NAS PMID:11715043
- Calx (Na/Ca-exchange protein): involved in, IMP PMID:15694324
- Cds (CDP-diacylglycerol synthase): involved in, NAS PMID:10611962; NAS PMID:11707492; IGI with Arr2 PMID:7816135; IMP PMID:7816135
- Cerk (Ceramide kinase): involved in, IMP PMID:19892737
- CG11426 (uncharacterized protein): involved in, IGI with rdgB PMID:16476663; IGI with rdgA PMID:16476663
- Cib2 (Calcium and integrin binding family member 2): involved in, IMP PMID:23023331
- cry (cryptochrome): involved in, IMP PMID:18056988
- DCTN2-p50 (Dynactin 2, p50 subunit): involved in, IMP PMID:26659849
- Galphaq (G protein alpha subunit q): involved in, TAS PMID:10611962
- Gbeta76C (G protein beta subunit 76C): involved in, IMP PMID:7982946
- Ggamma30A (G protein gamma subunit 30A): involved in, IPI with Gbeta76C PMID:10608815
- Gr28b (Gustatory receptor 28b): involved in, IDA PMID:21068723
- inaC (inactivation no afterpotential C): involved in, IGI with rdgB PMID:1962207
- inaD (inactivation no afterpotential D): involved in, IMP PMID:7826638; IPI with trp PMID:8630257; IMP PMID:9230432
- inaE (inactivation no afterpotential E): involved in, IMP PMID:18579079
- laza (lazaro): involved in, IGI with rdgB PMID:16476663; IGI with rdgA PMID:16476663; IMP PMID:16476663; IMP PMID:16513351
- ninaB (neither inactivation nor afterpotential B): involved in, TAS PMID:10611962
- ninaC (neither inactivation nor afterpotential C): involved in, IMP PMID:20739554
- ninaD (neither inactivation nor afterpotential D): involved in, IMP PMID:10611962; IMP PMID:15917458
- ninaE (neither inactivation nor afterpotential E): involved in, NAS PMID:10611962; IMP PMID:15917458; IMP PMID:16049034; IMP PMID:17452532; 2 more
- norpA (no receptor potential A): involved in, IMP PMID:15883198
- ogre (optic ganglion reduced): involved in, IMP PMID:12154069
- pinta (prolonged depolarization afterpotential (PDA) is not apparent): involved in, IMP PMID:15917458
- Pis (Phosphatidylinositol synthase): involved in, IMP PMID:17151285
- Pld (Phospholipase D): involved in, IMP PMID:15883198
- porin (porin): involved in, IMP PMID:17525991
- Rab6 (Rab6): involved in, IMP PMID:26659849
- rdgA (retinal degeneration A): involved in, TAS PMID:10611962; IMP PMID:16513351
- rdgB (retinal degeneration B): involved in, TAS PMID:11707492; IMP PMID:15883198; IMP PMID:26203165
- rdgC (retinal degeneration C): involved in, TAS PMID:10611962; IMP PMID:2361011; IMP PMID:8446607
- Rh2 (Rhodopsin 2): involved in, NAS PMID:10611962; IGI with ninaE PMID:2455230; IEA
- Rh3 (Rhodopsin 3): involved in, NAS PMID:10611962; IBA; IEA
- Rh4 (Rhodopsin 4): involved in, NAS PMID:10611962; IBA; IEA
- Rh5 (Rhodopsin 5): involved in, IGI with ninaE PMID:10594055; NAS PMID:10611962; IGI with ninaE PMID:8982159; IBA; 3 more
- Rh6 (Rhodopsin 6): involved in, IGI with ninaE PMID:10594055; NAS PMID:10611962; IEA; IBA; 1 more
- Rh7 (Rhodopsin 7): involved in, IEA
- rtp (retinophilin): involved in, IMP PMID:20739554
- santa-maria (scavenger receptor acting in neural tissue and majority of rhodopsin is absent): involved in, IMP PMID:17452532
- shakB (shaking B): involved in, IMP PMID:12154069
- stmA (stambha A): involved in, IMP PMID:15361878
- trp (transient receptor potential): involved in, IMP PMID:17234592
- TrpA1 (Transient receptor potential cation channel A1): involved in, IDA PMID:21068723

Genes annotated directly: involved in, IBA (6):
Inx6, Inx5, Inx2, Inx3, Inx7, zpg

Shown not to apply (1):
- Itpr (Inositol 1,4,5,-trisphosphate receptor): involved in, IMP PMID:28660247

Further genes annotated to more specific terms (6):
Cam Gprk1 Gycalpha99B PIP5K59B stops trpl

Identifier: GO:0007602
Parent terms: is a signal transduction; is a detection of light stimulus
Child terms with annotated genes: phototransduction, visible light (20); phototransduction, UV (5); UV-A, blue light phototransduction (2); G protein-coupled opsin signaling pathway (12)
